Organism: Homo sapiens
Source: miEAA, GO Annotations indirect mature

microRNAs (26):
- hsa-let-7b-5p
- hsa-miR-10a-5p
- hsa-miR-1343-5p
- hsa-miR-192-5p
- hsa-miR-3150a-3p
- hsa-miR-3175
- hsa-miR-342-3p
- hsa-miR-361-5p
- hsa-miR-375-3p
- hsa-miR-4300
- hsa-miR-4487
- hsa-miR-4667-5p
- hsa-miR-4700-5p
- hsa-miR-5591-5p
- hsa-miR-572
- hsa-miR-574-3p
- hsa-miR-661
- hsa-miR-6726-5p
- hsa-miR-6736-3p
- hsa-miR-6763-5p
- hsa-miR-6825-5p
- hsa-miR-6852-5p
- hsa-miR-8089
- hsa-miR-8485
- hsa-miR-920
- hsa-miR-939-5p

microRNA set: gamma-aminobutyric acid receptor clustering (GO:0097112)
